Organism: Caenorhabditis elegans
Source: WormEnrichr library GO Biological Process AutoRIF
Set type: genes linked to the term through PubMed papers that mention both

Genes (77):
air-2, apn-1, atl-1, brc-1, brd-1, cdc-25.1, cdc-25.3, cdk-1, ced-13, ced-3, ced-4, ced-9, cep-1, chk-1, chk-2, cku-70, cku-80, clk-2, cosa-1, cul-2, cul-4, daf-16, drh-3, dsb-1, dsb-2,
egl-1, exo-3, fan-1, fcd-2, fem-3, ftt-2, gei-17, hal-3, hcp-3, helq-1, him-10, him-6, hsr-9, htp-3, hus-1, let-70, lig-4, lin-45, lrr-1, mdh-1, mel-28, mpk-1, mrt-2, msh-5, ndx-1,
ndx-2, ndx-4, par-5, pgl-1, pgl-3, plk-1, polh-1, polk-1, pph-4.1, rad-51, scc-3, sgo-1, sir-2.1, smc-3, smo-1, spat-1, spo-11, sun-1, tank-1, top-2, unc-58, unc-84, wrn-1, xpa-1, zhp-3,
ztf-8, zyg-12

Gene list: DNA damage checkpoint (GO:0000077)
